# MP:0003853 dry skin

Organism: Mus musculus
Source: Enrichr library MGI Mammalian Phenotype 2017
Set type: genes associated with a phenotype

Genes (19):
Acer1 Alox12b Hap1 Aqp2 Cyp7a1 Dgat2 Egfr Flg Foxp3 Gba1 Gsdma3 Lbr Mir205 Nfkbia Pcca Prss8 Scd1 St14 Trpv3
